CRK
Homo sapiens, Harmonizome dataset Pathway Commons Protein-Protein Interactions

v-crk avian sarcoma virus CT10 oncogene homolog. This gene encodes a member of an adapter protein family that binds to several tyrosine-phosphorylated proteins. The product of this gene has several SH2 and SH3 domains (src-homology domains) and is involved in several signaling pathways, recruiting cytoplasmic proteins in the vicinity of tyrosine kinase through SH2-phosphotyrosine interaction. The N-terminal SH2 domain of this protein functions as a positive regulator of transformation whereas the C-terminal SH3 domain functions as a negative regulator of transformation. Two alternative transcripts encoding different isoforms with distinct biological activity have been described. [provided by RefSeq, Jul 2008] (NCBI Entrez Gene Database, 1398)

Link: http://www.ncbi.nlm.nih.gov/gene/1398
Set type: interacting protein
Association: protein-protein associations from low-throughput or high-throughput protein-protein interaction data
Measurement: association by data aggregation

Genes (372):
NECAP1, SHB, EPHB6, ELP1, SNX17, TPX2, KRT1, NXPH3, HNRNPR, NCK1, BMP2K, CSK, GCFC2, KRT12, DLGAP2, FGFR1, HSPA1B, XPO1, AGPAT4, WASF1, RPS25, VAV2, SUV39H2, KRT4, SH3KBP1,
KDR, PLSCR1, DLX4, KIF22, HSPA6, LIG3, DPPA4, EDC4, GDNF, NTF3, MYO1C, PCDHA8, DUSP15, ISG20L2, DHX9, RAP1A, FLNA, PRKCG, KRT77, PHACTR2, PAX7, MAP3K7, ANGPT1, NGF, SNX3,
CBL, RIN3, PALM2AKAP2, HSP90AB1, FUBP1, MYO1D, NR5A1, RNGTT, APOL5, FYB1, GHR, PPFIBP2, BUB1, RHOC, BCR, ABI1, SPTA1, CAST, DAB1, BLNK, SEC16A, ABL1, KRT6B, MAPK1, DOCK1,
AP2B1, PCDHA12, CBLB, PIK3CD, USP9X, TUBB, PPP1R9B, PDIA2, BRD4, MAP2K4, TGOLN2, UBASH3B, GRIP2, LCP2, DLGAP1, IGF1R, TERF2IP, RPS6KB1, SHANK3, AIRE, PPP1CA, DNAJA3, PRICKLE3, AKAP6, UBC,
REPS1, EPHB1, HSPA9, ID4, RAP2B, TP53BP2, VAV1, SRCIN1, PSTPIP2, EPHB3, POT1, IGF1, DLGAP4, EFS, HSPB1, CNTFR, SRC, ASAP3, MAP4K1, ARAP1, DOK4, HSPA8, ITGAV, ARHGEF11, SPEN,
PIK3R2, STAT5A, DDX5, WASL, NTRK1, AP1B1, FLNB, LMNA, FCGR2C, FYN, DNAJA2, PXN, HEXA, PCDHA2, THOC2, GRAP2, SERPINH1, SOS2, KIT, ACTB, ERBB4, GRIN2D, KRT79, AP2A1, FER,
EPHB2, OPTC, TUBA1A, RAP2C, KRT2, PRKCD, SFN, FASTK, PCDHA3, ARHGAP32, LYZ, PRKCQ, AR, GGA3, OGN, HSPBP1, NANS, RPS19, EEF1A1, NCKIPSD, BCAR1, ASAP1, TNK2, PSMC6, BDNF,
DSC1, ZAP70, FANCA, SYN1, MAPK3, SPRR2A, DLGAP3, NRF1, PTPN4, YWHAG, PRKCB, SOS1, MET, ABAT, EPB41L3, PCDHA7, IRS4, MEPE, PCDHA9, TRIM39, KRT78, TRAF2, GFRA1, EXTL3, NEDD9,
RPP38, IRS2, RHOA, KHDRBS1, ATIC, RAC1, PTPN1, DOK1, NECAP2, EGFR, SHANK2, RPS3, KRT10, KRT33A, ITGB5, EFNB3, SEMG2, AGO2, RPL23, NTF4, RHOQ, MYO18B, PCDHA11, RGS20, PIK3R3,
EFNB2, RASA1, PIK3R1, HSPA1L, SPR, EPS15, RPS5, DDX3X, PIK3CA, KRT3, PRX, KRT17, PCDHA1, TEK, NKX2-1, PCDHA5, KCNIP3, MAP3K1, CASS4, BICRA, SH3BP1, PNMA2, RET, GAB1, PDGFRA,
SERPINB6, KRT8, PTK2, PLCG1, PCDHA6, SOCS1, PDGFB, PTPN12, HSPA5, KRT73, RAPGEF1, FLNC, FCHO2, KRT24, TTBK2, AFF2, EFNB1, INSR, ITGB3, HLA-B, KIDINS220, AP2A2, DDX41, SP1, CRKL,
AVIL, GAB2, DTX1, FASLG, RAG1, CD2AP, ASAP2, DDX6, DNM2, KRT5, PIK3CB, RAP2A, ANGPT4, KMT2B, BRAF, AAK1, FLT1, KRT14, KRT6A, CSE1L, YWHAQ, CNTNAP1, GP9, STON2, NCK2,
NTRK2, PCDHA10, ANKRD28, CELSR2, MAPK8, AP2M1, IRS1, FRS2, SEMG1, TUBB4B, KRT15, NTRK3, INPPL1, ARHGAP17, KRT19, CORO1C, UBASH3A, KRT16, RRAS, RAP1GAP, MAP4K5, MCCC2, DOCK3, PTPN11, KRT9,
CTTN, CSMD2, RAC2, F2RL2, CBLC, STAT5B, EPHA3, TUBB2A, ERBB3, WEE1, CDH11, HGF, GRB2, CDC42, CD93, GABBR1, KRT36, TAL1, KRT76, DKKL1, PRKCA, MAPK4, CAD, PTK2B, PDGFRB,
USP9Y, ATXN1, FGF1, RAP1B, AGO1, RGS7, SHC1, ABL2, TRIM21, NFASC, SNX7, ERBB2, MICAL1, BMX, PRKCH, BAG3, FCGR2B, PRKCE, PIK3C2B, AP2S1, RHOB, TUBB3
